UCK2
Homo sapiens, Harmonizome dataset Pathway Commons Protein-Protein Interactions

uridine-cytidine kinase 2. This gene encodes a pyrimidine ribonucleoside kinase. The encoded protein (EC 2.7.1.48) catalyzes phosphorylation of uridine and cytidine to uridine monophosphate (UMP) and cytidine monophosphate (CMP), respectively.[provided by RefSeq, Oct 2010] (NCBI Entrez Gene Database, 7371)

Link: http://www.ncbi.nlm.nih.gov/gene/7371
Set type: interacting protein
Association: protein-protein associations from low-throughput or high-throughput protein-protein interaction data
Measurement: association by data aggregation

Genes (686):
DNMT1 HLA-A SFXN1 ITGA6 CUL3 EIF3E LGALS3 SNRNP200 YWHAZ PRKDC ACTB NACA RPL17 FLNC CBL NQO1 ETF1 U2AF2 PSMB1 DDX18 SCCPDH SMARCA5 CAPZB SCAP KRT6A
PAFAH1B3 STOM ARPC3 UBE2N MRTO4 COPA RAB35 IMMT EEF2 GMPS TARS1 BLVRB PCBP1 RPS6 HADHA NONO HMGB2 SAR1B DYNC1H1 MYH14 RPA1 PRMT5 VSNL1 LRPPRC ARF3
RPL19 SLC25A5 ARF5 KIF5B STXBP5 SSRP1 KPNB1 LLGL2 PRDX1 PDS5A STON2 NEK6 ITGA5 PSMA4 RPL3 RCC2 ACSM3 SNX5 CAPZA1 PRMT1 YTHDF2 PCBP2 RPS5 XPO1 PSMD9
MYO1E CLTC ATP5ME PCMT1 MX1 GSTP1 SRP72 PCM1 MTREX ARL2 IPO7 KHSRP ALDH18A1 ACSL3 RPS14 RPN2 PGAM5 LSM3 AIP SLC25A1 PLLP FKBP4 YARS1 G3BP1 RCC1
CTSD SART3 ATP5F1A SPTBN1 SLIRP RPL12 PABPC1 RPL13 FUBP1 TUBB4B TAGLN2 PLEK2 PTBP1 IGHG1 RANBP1 IPO5 RPL13A NDUFS3 HEATR1 ACAT1 PSMD3 RPS20 DNM2 SNRPD2 HNRNPM
PRDX2 ACTR2 GP1BB HSPA5 LARP1 CCAR1 SEC31A PHB2 QARS EBNA1BP2 DHX16 VARS1 RPS24 AKR7A2 CLIC1 YWHAE VCP ARCN1 FERMT3 SPTAN1 SEPTIN11 FBXO6 RPS13 MTHFD1 BUB3
SQOR ACBD5 HIP1R YBX1 HBA2 AP1B1 SLC2A1 PUM1 REPS1 RPS26 TUBB6 ATXN2L FLNA ITGB1 SNX3 ADAP1 DDX5 MAPRE1 CLTA DBN1 GRB2 FLNB RBM3 HNRNPH3 TRAP1
SGPL1 EPS15 IQGAP1 PPT1 EIF3C SEPTIN7 NTPCR RPL11 HK2 HP1BP3 RPS18 TMOD3 ACADVL ERLIN1 PGAM1 PSMD12 KIF2C SNRNP70 GSTK1 RPL35 IGF2BP1 MDN1 TNPO1 PITPNB RAP2B
PPP2R1A PPP1CA CYTH1 MATR3 MYL6 DDX42 ARHGAP8 PIGS TARDBP SARNP RAP1B PRDX6 LONP1 DSTN AP2A1 ETHE1 HSD17B4 CNOT9 AIMP2 TTC9C EIF4E TSC22D1 KRT9 PNP POTEE
H1-4 ARHGAP1 PLEC CCT6A PPP1CC PIN1 EHD4 RPL7 HNRNPA3 HSDL2 RPS15A HNRNPA0 PSMD2 SF1 HSPA8 FUS FBL RAB11A CHMP2A MCM4 KPNA2 PYCR1 RPS21 B3GAT3 ESYT1
EIF4G2 FARSB LRRC59 TYMS PPID RAC2 PRRC2C PICALM TLN1 EIF3I PHGDH ALDOA BOLA2 MCM5 ATAD3A VPS51 SDHA KIDINS220 SRP14 DIAPH1 CD9 NAPA HSP90AB1 ITGB4 UBE2M
DNAJC7 PARP1 PFDN2 HLA-H NUDC FNTA HSPD1 GAPDH ACTC1 KRT2 AK2 PTPN23 RPS9 FANCI H4C6 ANKRD17 PPP1CB AFDN PTGES3 G6PD HBG2 DDX17 AARS1 PPIL1 RAB10
ACP1 PES1 TOP2A AP2S1 HNRNPR VPS35 NDUFS1 RPS27 EEF1B2 NUDT4 LGALS4 ABCE1 CRKL MBNL1 NUCLEOLIN SRSF9 EDC4 ANKHD1 SRSF1 CAPN1 HSPE1 CNOT1 ARF6 RARS1 PDCD6IP
NOP56 HSPB1 NSDHL HSP90AA1 XPO5 ANP32B CTNNB1 VAMP8 PSMD11 RACK1 DYNC1LI2 GCN1 RPL32 STARD10 GNPAT PABPC4 SND1 MACF1 EEF1D SRP54 RPL30 QKI FASN RPL38 PSMC5
TCP1 CDH1 CAD PSMB2 RPS2 MIF CSNK2B ILF2 PSMD13 EIF3K LYPLA2 TBC1D15 IGF2BP2 EIF3A COASY TIAL1 PTGES2 RPL31 UBAP2L ATP5F1B RPS4X TPM3 DRG1 ADD3 CAPNS1
RPS7 TFAM EIF4A3 KRT16 PHLDB1 RPL26 HNRNPD SFPQ FUBP3 HADHB PFN1 APOE RSL1D1 DDX6 GNB1L PDCD6 AP3S1 TTC39B CYFIP1 RPL21 MAPK1 NSF HNRNPC GNAI3 YWHAB
SMARCA4 SMCHD1 RAB6A HSPA1B CNBP EPRS1 SNRPF LGALS1 HNRNPDL DDX39B XPO7 SRM PTPN11 DECR1 SRI SEC22B EGFR ATP1A1 CCT5 NAA38 TPD52 MEMO1 FSCN1 VAPA PHF5A
SYK EIF3D DDX1 EPB41L2 TFRC COPB1 CHCHD3 LYPLA1 LMNA SDCBP TPR TOP1 SNAPIN AGPS NIPSNAP1 AP2M1 MYBBP1A H3-4 RPL5 RPL4 DYNC1I2 RPL10A MCM7 UBR4 CORO1C
RPS19 NDUFA2 MAP4 TMEM33 IGF2R EPCAM DDX21 RPL15 PSMA1 TRIM28 SRPK1 NUDT21 INPPL1 ARL1 PMVK CD2AP SCP2 RPL7A MACROH2A1 NAA15 S100A8 GTF2B CACYBP CYCS RPLP0
DHX30 ZYX PFKL RPL10 ACTN4 RPN1 FDFT1 HSPA9 CCT7 BYSL SDHB WDR36 AP2B1 MARCKSL1 STMN1 DHX15 HNRNPU UBE2NL SARS1 RALA RPL23A SRP9 CBX3 BZW2 VDAC2
CPSF7 CTSH SRSF6 NIPSNAP2 MCM2 STAT5B SYNCRIP RAC1 EMD VCAM1 SF3B3 TTLL12 CYTH3 PPIH RPL18 RPSA HNRNPA1 BZW1 CCT8 STIP1 RPS23 S100A7 RBMX RPL23 LMNB1
CCT3 DTYMK ERAP1 PKN2 IARS1 RHEB CCT2 RPL22 RUVBL2 CYTH2 TSPAN8 PLS1 GART EIF3L CFL1 NSUN2 EHD1 TOMM34 LDHA VASP SEPTIN2 GOLGA7 EIF4H MYH9 SLC25A3
DUSP23 CPT1A CDK1 PRPF3 HMGA1 RRAS MYO18A RPL18A IST1 AKT1 HNRNPAB HBG1 RALB ANXA1 TMEM109 SNRPD3 PIK3R2 TBC1D4 GLRX3 ALDH1B1 MRPL19 NUP93 RPS3A MACROD1 H1-10
UBC KRT19 HIP1 DARS1 XRCC5 PFKP ESD NUP214 HNRNPH1 RBM4 ADAMTSL4 TMPO TPD52L2 PDCD10 EIF4G1 MRPS23 CNN2 SLC25A24 SEPTIN9 GANAB NUP210 MARS1 RABL6 DAZAP1 UTP18
LARS1 HBE1 VCL ACO2 APRT KRT8 ARF4 COPB2 CHD4 FAR2 TXN ACTR3 VIM RBM14 PPA1 CIRBP PPIA PRPF8 TCERG1 CAPRIN1 PDHA1 CTNND1 NUP155 FLOT1 UBL5
SEC24C AHNAK CSE1L RPS28 SUMO2 KRAS PAICS ALYREF TUBB HNRNPA2B1 SAR1A PI4KA EFTUD2 HNRNPL VTA1 ZC3H15 EPN1 HSD17B10 ADD1 HLA-B DDOST PSME3 CCT4 PKM TUFM
PTPN9 RAVER1 RPS3 ELAVL1 MRPL43 RFC4 HBZ TMOD2 SCRIB XRCC6 RAN CHMP4B H2BC13 HNRNPK GALK1 ATP5F1C PDZD8 YES1 ACSL5 NUP188 UPF1 LBR EIF2S1 RPS11 RPL6
PSMA7 PHB1 VDAC1 ITSN2 CSNK1A1 PSMC6 ECPAS EPS15L1 SNRPD1 UPP1 DDX3X
